dorsal root ganglion morphogenesis (GO:1904835)
Mus musculus, miEAA, GO Annotations indirect mature

microRNAs (17):
- mmu-let-7b-5p
- mmu-miR-146a-5p
- mmu-miR-146b-5p
- mmu-miR-149-5p
- mmu-miR-1894-3p
- mmu-miR-200a-3p
- mmu-miR-23a-3p
- mmu-miR-23b-3p
- mmu-miR-24-3p
- mmu-miR-3082-5p
- mmu-miR-329-3p
- mmu-miR-362-3p
- mmu-miR-466f-3p
- mmu-miR-466i-3p
- mmu-miR-466l-3p
- mmu-miR-5122
- mmu-miR-700-3p
